# Biotin transport and metabolism

Organism: Homo sapiens
Source: Harmonizome dataset Reactome Pathways 2024
Set type: pathway
Association: protein-pathway associations from curated pathways
Measurement: association by literature curation

Genes (11):
PCCA, PDZD11, BTD, PC, PCCB, HLCS, ACACB, ACACA, MCCC1, MCCC2, SLC5A6

Link: https://reactome.org/PathwayBrowser/#/R-HSA-196780
